BACH2 (BACH transcriptional regulator 2)
Homo sapiens, TransmiR v3, ChIP-seq

Level 1: binding at a predicted promoter (46):
- hsa-mir-10401
- hsa-mir-12126
- hsa-mir-12136
- hsa-mir-1303
- hsa-mir-141
- hsa-mir-142
- hsa-mir-1976
- hsa-mir-200c
- hsa-mir-2276
- hsa-mir-28
- hsa-mir-29b-2
- hsa-mir-29c
- hsa-mir-3128
- hsa-mir-3137
- hsa-mir-3190
- hsa-mir-3648-1
- hsa-mir-3679
- hsa-mir-3680-2
- hsa-mir-4531
- hsa-mir-4669
- hsa-mir-4710
- hsa-mir-4714
- hsa-mir-4726
- hsa-mir-4729
- hsa-mir-4734
- hsa-mir-4758
- hsa-mir-492
- hsa-mir-5188
- hsa-mir-548s
- hsa-mir-5690
- hsa-mir-5700
- hsa-mir-591
- hsa-mir-612
- hsa-mir-663a
- hsa-mir-671
- hsa-mir-6724-1
- hsa-mir-6724-3
- hsa-mir-6728
- hsa-mir-6738
- hsa-mir-6771
- hsa-mir-6774
- hsa-mir-6779
- hsa-mir-6787
- hsa-mir-7-1
- hsa-mir-7850
- hsa-mir-8078

Level 2: binding at a promoter supported by high-throughput data (13):
hsa-mir-761 hsa-mir-4506 hsa-mir-4485 hsa-mir-22 hsa-mir-553 hsa-mir-4657 hsa-mir-636 hsa-mir-4435-1 hsa-mir-4435-2 hsa-mir-7109 hsa-mir-3621 hsa-mir-4458 hsa-mir-4727
